glycerone kinase activity
Gallus gallus, Gene Ontology annotations

Catalysis of the reaction: ATP + glycerone = ADP + glycerone phosphate + 2 H+.

Identifier: GO:0004371
Parent terms: is a kinase activity; is a phosphotransferase activity, alcohol group as acceptor
Aspect: molecular function
Evidence codes: IEA electronic annotation

Genes annotated directly (1):
- TKFC (triokinase and FMN cyclase): enables, IEA
